# GDP phosphatase activity

Organism: Candidozyma auris
Source: Gene Ontology annotations
Aspect: molecular function
Evidence codes: IEA electronic annotation

Catalysis of the reaction: GDP + H2O = GMP + phosphate.

Genes annotated directly (1):
- B9J08_000912: enables, IEA

Identifier: GO:0004382
Synonyms: guanosine diphosphatase activity; guanosine-diphosphatase activity
Parent terms: is a nucleoside diphosphate phosphatase activity
